# PMC3060045__F2

Organism: Homo sapiens
Source: Harmonizome dataset PFOCR Pathway Figure Associations 2023
Set type: pathway

ErbB receptor signaling and regulation (Pathway Figure Optical Character Recognition, )

Genes (13):
- WWOX (WW domain containing oxidoreductase)
- GAB1 (GRB2 associated binding protein 1)
- EPS15 (epidermal growth factor receptor pathway substrate 15)
- ERBB4 (erb-b2 receptor tyrosine kinase 4)
- ERBB2 (erb-b2 receptor tyrosine kinase 2)
- EGFR (epidermal growth factor receptor)
- SHE (Src homology 2 domain containing E)
- EGF (epidermal growth factor)
- TGFA (transforming growth factor alpha)
- YAP1 (Yes1 associated transcriptional regulator)
- GRB2 (growth factor receptor bound protein 2)
- JAK2 (Janus kinase 2)
- SRC (SRC proto-oncogene, non-receptor tyrosine kinase)

Study: PMC3060045
Link: https://pfocr.wikipathways.org/figures/PMC3060045__F2.html
